# sulfamethoxazole

Organism: Homo sapiens
Source: DSigDB
Evidence: PubChem bioassay activity

Targets (1):
- ABCB1 (ATP binding cassette subfamily B member 1)
